# phosphopantothenate--cysteine ligase activity

Organism: Caenorhabditis elegans
Source: Gene Ontology annotations
Aspect: molecular function
Evidence codes: IBA biological aspect of ancestor

Catalysis of the reaction: CTP + (R)-4'-phosphopantothenate + L-cysteine = CMP + diphosphate + (R)-4'-phosphopantothenoyl-L-cysteine. Cysteine can be replaced by some of its derivatives.

Genes annotated directly (1):
- Y71H2AM.6 (DNA/pantothenate metabolism flavoprotein C-terminal domain-containing protein;Myotubularin phosphatase domain-containing protein): enables, IBA

Identifier: GO:0004632
Synonyms: phosphopantothenate-cysteine ligase activity; phosphopantothenoylcysteine synthetase activity
Parent terms: is a acid-amino acid ligase activity
